# regulation of neutrophil degranulation

Organism: Macaca mulatta
Source: Gene Ontology annotations
Aspect: biological process
Evidence codes: IEA electronic annotation

Any process that modulates the frequency, rate, or extent of neutrophil degranulation.

Genes annotated directly (1):
- SYK (spleen associated tyrosine kinase): involved in, IEA

Further genes annotated to more specific terms (4):
CD177, ITGAM, ITGB2, SPI1

Identifier: GO:0043313
Synonyms: regulation of neutrophil granule exocytosis
Parent terms: is a regulation of myeloid leukocyte mediated immunity; is a regulation of leukocyte degranulation; is a regulation of immune response
Regulates: regulates neutrophil degranulation
Child terms with annotated genes: negative regulation of neutrophil degranulation (1); positive regulation of neutrophil degranulation (3)
